Elevated urinary 3-methylcrotonylglycine level
Homo sapiens, Human Phenotype Ontology gene annotations

An abnormally increased amount of 3-methylcrotonylglycine in the urine.

Identifier: HP:0033596
Parent terms: is a Elevated urinary carboxylic acid

Genes with this phenotype in their diseases (3):
- HLCS (holocarboxylase synthetase): holocarboxylase synthetase deficiency (OMIM:253270, 1/1)
- HMGCL (3-hydroxy-3-methylglutaryl-CoA lyase): 3-hydroxy-3-methylglutaric aciduria (OMIM:246450)
- MCCC1 (methylcrotonyl-CoA carboxylase subunit 1): 3-methylcrotonyl-CoA carboxylase 1 deficiency (OMIM:210200, 10/10)
